Organism: Homo sapiens
Source: Harmonizome dataset HPO Gene-Disease Associations
Set type: phenotype
Association: gene-phenotype associations by mapping disease genes to disease phenotypes
Measurement: association by data aggregation

Genes (11):
APOA1, APP, CST3, FGA, GSN, IL31RA, LYZ, MEFV, NLRP3, PSEN2, TNFRSF1A

Set: amyloidosis
An acquired metabolic disease that involves abnormal deposited of amyloid proteins in organs and/or tissues. (Human Disease Ontology, DOID_9120)
Link: http://compbio.charite.de/hpoweb/showterm?id=HP:0011034
